Organism: Danio rerio
Source: Alliance of Genome Resources curated wild-type expression
Aspect: zebrafish anatomy

Genes expressed here (25):
- gfap (glial fibrillary acidic protein): (Pharyngula:Prim-5, immunohistochemistry) PMID:23438515; (Pharyngula:Prim-25, immunohistochemistry) PMID:20806318
- tanc2a (tetratricopeptide repeat, ankyrin repeat and coiled-coil containing 2a): (Pharyngula:Prim-15, RNA in situ) PMID:36534563
- avpr1ab (arginine vasopressin receptor 1Ab): (Hatching:Long-pec, RNA in situ) PMID:23830982
- tanc2b (tetratricopeptide repeat, ankyrin repeat and coiled-coil containing 2b): (Pharyngula:Prim-15, RNA in situ) PMID:36534563
- th (tyrosine hydroxylase): (Hatching:Long-pec, immunohistochemistry) PMID:10191060; (Pharyngula:Prim-5, immunohistochemistry) PMID:10191060; 1 more
- fmnl1b (formin like 1b): (Hatching:Long-pec, RNA in situ) PMID:23072729
- ppp3r1b (protein phosphatase 3 (formerly 2B), regulatory s1ubunit B, alpha isoform, b): (Pharyngula:Prim-5, RNA in situ) PMID:20652955
- agrp (agouti related neuropeptide): (Larval:Day 5, immunohistochemistry) PMID:31178320
- galr2b (galanin receptor 2b): (Larval:Protruding-mouth, RNA in situ) PMID:27315774
- cnrip1a (cannabinoid receptor interacting protein 1a): (Pharyngula:Prim-5, RNA in situ) PMID:28687732
- lhx9 (LIM homeobox 9): (Pharyngula:Prim-15, RNA in situ) PMID:16226737
- ppp3r1a (protein phosphatase 3, regulatory subunit B, alpha a): (Pharyngula:Prim-5, RNA in situ) PMID:20652955
- foxp2 (forkhead box P2): (Hatching:Pec-fin, RNA in situ) PMID:16028276
- ncam2b (neural cell adhesion molecule 2b): (Hatching:Pec-fin, immunohistochemistry) PMID:25490391; (Pharyngula:Prim-15, RNA in situ) PMID:25490391
- mpz (myelin protein zero): (Adult, immunohistochemistry) PMID:21452240
- gal (galanin and GMAP prepropeptide): (Larval:Days 7-13, immunohistochemistry) PMID:22522977
- fmnl3 (formin like 3): (Hatching:Long-pec, RNA in situ) PMID:23072729
- gnaq (G protein subunit alpha q): (Adult, immunohistochemistry) PMID:36437928
- sema4c (sema domain, immunoglobulin domain (Ig), transmembrane domain (TM) and short cytoplasmic domain, (semaphorin) 4C): (Hatching:Pec-fin, immunohistochemistry) PMID:25490391
- ppp3ccb (protein phosphatase 3, catalytic subunit, gamma isozyme, b): (Pharyngula:Prim-5, RNA in situ) PMID:20652955
- flot1a (flotillin 1a): (Pharyngula:Prim-25, RNA in situ) PMID:15690489
- mir219.1: (Adult, RNA in situ) PMID:17711588
- fmnl1a (formin like 1a): (Hatching:Long-pec, RNA in situ) PMID:23072729
- cxcr4b (C-X-C motif chemokine receptor 4b): (Pharyngula:Prim-5, RNA in situ) PMID:11731248; (Pharyngula:Prim-15, RNA in situ) PMID:11731248
- fmnl2b (formin like 2b): (Hatching:Long-pec, RNA in situ) PMID:23072729

Further genes annotated to more specific terms (5):
- bhlhe41 (basic helix-loop-helix family, member e41)
- celsr1b (cadherin EGF LAG seven-pass G-type receptor 1b)
- celsr3 (cadherin, EGF LAG seven-pass G-type receptor 3)
- otpb (orthopedia homeobox b)
- ucn1 (urocortin 1)

Structure: postoptic commissure
Identifier: ZFA:0000059
Synonyms: POC; post optic commissure; post-optic commissure
Parent terms: is a diencephalic white matter
Child terms with annotated genes: tract of the postoptic commissure (6)
